Gene set: TEF-1 (part 3 of 4)
Species: Homo sapiens
Database: Harmonizome dataset MotifMap Predicted Transcription Factor Targets
Description: TEA domain family member 1 (SV40 transcriptional enhancer factor). This gene encodes a ubiquitous transcriptional enhancer factor that is a member of the TEA/ATTS domain family. This protein directs the transactivation of a wide variety of genes and, in placental cells, also acts as a transcriptional repressor. Mutations in this gene cause Sveinsson's chorioretinal atrophy. Additional transcript variants have been described but their full-length natures have not been experimentally verified. [provided by RefSeq, May 2010] (NCBI Entrez Gene Database, 7003)
Set type: transcription factor
Association: target gene-transcription factor associations predicted using known transcription factor binding site motifs
Measurement: association by computational motif search

Genes, continued:
KCNK6 KCNK9 KCNMA1 KCNMB1 KCNMB2 KCNMB3 KCNMB4 KCNN1 KCNN4 KCNQ1 KCNQ1DN KCNQ2 KCNQ3 KCNQ4 KCNQ5 KCNQ5-AS1 KCNS1 KCNS2 KCNS3 KCNT1 KCNT2 KCNU1 KCNV1 KCNV2 KCP
KCTD1 KCTD11 KCTD12 KCTD15 KCTD16 KCTD17 KCTD18 KCTD19 KCTD2 KCTD20 KCTD21 KCTD3 KCTD5 KCTD6 KDELR1 KDELR3 KDM1B KDM2A KDM2B KDM3A KDM3B KDM4A-AS1 KDM4B KDM4C KDM4D
KDM5A KDM5B KDM5C KDM6A KDM6B KDM8 KDR KDSR KEL KERA KGD4 KHDC1 KHDC3L KHDC4 KHDRBS1 KHDRBS2 KHDRBS3 KHNYN KHSRP KIAA0040 KIAA0087 KIAA0319L KIAA0513 KIAA0586 KIAA0825
KIAA0930 KIAA1217 KIAA1328 KIAA1549L KIAA1586 KIAA1614 KIAA1656 KIAA1671 KIAA1755 KIAA2013 KIDINS220 KIF13A KIF13B KIF15 KIF16B KIF17 KIF18A KIF18B KIF19 KIF1A KIF1B KIF1C KIF20A KIF20B KIF22
KIF23 KIF26B KIF2A KIF2B KIF2C KIF4A KIF5A KIF5C KIF7 KIF9 KIFAP3 KIFBP KIFC1 KIFC3 KIRREL1 KIRREL2 KIRREL3 KIRREL3-AS2 KIRREL3-AS3 KISS1R KIT KITLG KL KLB KLC1
KLC3 KLC4 KLF10 KLF11 KLF12 KLF13 KLF14 KLF15 KLF17 KLF2 KLF3 KLF4 KLF5 KLF6 KLF7 KLHDC10 KLHDC3 KLHDC4 KLHDC7B KLHDC8A KLHDC8B KLHDC9 KLHL10 KLHL12 KLHL15
KLHL17 KLHL18 KLHL2 KLHL20 KLHL22 KLHL24 KLHL25 KLHL26 KLHL27 KLHL28 KLHL29 KLHL3 KLHL30 KLHL32 KLHL33 KLHL34 KLHL35 KLHL36 KLHL38 KLHL4 KLHL40 KLHL41 KLHL42 KLHL5 KLHL6
KLHL7 KLHL8 KLK11 KLK12 KLK13 KLK15 KLK2 KLK3 KLK4 KLK7 KLK9 KLKB1 KLRB1 KLRC1 KLRC4-KLRK1 KLRD1 KLRF1 KLRG1 KLRG2 KLRK1 KMO KMT2A KMT2D KMT2E KNCN
KNDC1 KNG1 KNL1 KNOP1 KNSTRN KNTC1 KPLCE KPNA1 KPNA2 KPNA4 KPNA5 KPNA6 KPNB1 KPRP KPTN KRABD1 KRABD3 KRABD4 KRAS KRCC1 KREMEN1 KREMEN2 KRT1 KRT12 KRT14
KRT15 KRT16 KRT17 KRT18 KRT19 KRT2 KRT20 KRT23 KRT26 KRT27 KRT28 KRT3 KRT31 KRT32 KRT33B KRT34 KRT35 KRT36 KRT38 KRT39 KRT40 KRT42P KRT5 KRT6A KRT6B
KRT7 KRT71 KRT72 KRT74 KRT75 KRT76 KRT79 KRT8 KRT81 KRT82 KRT83 KRT84 KRT85 KRT86 KRT8P41 KRT9 KRTAP1-5 KRTAP10-1 KRTAP10-11 KRTAP10-12 KRTAP10-7 KRTAP12-1 KRTAP13-1 KRTAP13-3 KRTAP13-4
KRTAP15-1 KRTAP16-1 KRTAP17-1 KRTAP19-1 KRTAP19-2 KRTAP19-3 KRTAP19-4 KRTAP19-5 KRTAP19-6 KRTAP19-7 KRTAP2-2 KRTAP2-3 KRTAP2-4 KRTAP20-2 KRTAP20-4 KRTAP21-1 KRTAP21-2 KRTAP21-3 KRTAP22-1 KRTAP22-2 KRTAP23-1 KRTAP24-1 KRTAP25-1 KRTAP27-1 KRTAP29-1
KRTAP3-1 KRTAP3-2 KRTAP4-1 KRTAP4-2 KRTAP4-5 KRTAP4-6 KRTAP4-7 KRTAP5-4 KRTAP5-5 KRTAP5-AS1 KRTAP6-2 KRTAP7-1 KRTAP8-1 KRTAP9-1 KRTAP9-2 KRTAP9-3 KRTAP9-4 KRTAP9-7 KRTAP9-8 KRTAP9-9 KRTCAP2 KRTCAP3 KRTDAP KSR1 KTN1
KTN1-AS1 KU-MEL-3 KXD1 KY KYAT1 KYNU L1CAM L2HGDH L3HYPDH L3MBTL1 L3MBTL2 L3MBTL3 L3MBTL4 LACRT LAD1 LALBA LAMA1 LAMA2 LAMA3 LAMA4 LAMA5 LAMB1 LAMB2 LAMB2P1 LAMB3
LAMB4 LAMC1 LAMC2 LAMC3 LAMP1 LAMP2 LAMP5 LAMTOR1 LAMTOR4 LAMTOR5-AS1 LANCL2 LANCL3 LAP3 LAPTM4A LAPTM5 LARGE-AS1 LARGE1 LARGE2 LARP1 LARP1B LARP4 LARP6 LARP7 LAS1L LASP1
LASP1NB LAT LATS1 LATS2 LAX1 LAYN LBP LBX2-AS1 LCA5 LCA5L LCE1A LCE1B LCE1D LCE1E LCE1F LCE2A LCE3A LCE3B LCE3C LCE3D LCE3E LCE5A LCE6A LCK LCMT1
LCN1 LCN12 LCN2 LCN8 LCN9 LCOR LCP2 LCT LCTL LDAH LDB2 LDB3 LDHA LDHAL6B LDHB LDLR LDLRAD1 LDLRAD2 LDLRAD3 LDLRAD4 LDLRAP1 LDOC1 LEAP2 LECT2 LEF1
LEF1-AS1 LEFTY1 LEFTY2 LEKR1 LELP1 LEMD1-AS1 LEMD2 LENG1 LENG8 LEO1 LEP LEPR LEPROT LEPROTL1 LETM1 LETM2 LFNG LGALS12 LGALS2 LGALS3 LGALS4 LGALS7 LGALS7B LGALS8 LGALS8-AS1
LGALS9B LGALS9C LGALSL LGI1 LGI2 LGI4 LGR4 LGR5 LGR6 LHB LHCGR LHFPL1 LHFPL2 LHFPL3-AS1 LHFPL5 LHFPL6 LHPP LHX2 LHX4 LHX5 LHX6 LHX8 LHX9 LIAS LIAT1
LIF LIG1 LILRA2 LILRA6 LILRB2 LILRB5 LIMCH1 LIME1 LIMK1 LIMK2 LIMS1 LIMS2 LIN28A LIN28B LIN37 LIN52 LIN7A LIN9 LINC-ROR LINC00052 LINC00111 LINC00112 LINC00114 LINC00158 LINC00160
LINC00161 LINC00173 LINC00184 LINC00189 LINC00222 LINC00239 LINC00240 LINC00244 LINC00254 LINC00260 LINC00261 LINC00269 LINC00272 LINC00297 LINC00299 LINC00301 LINC00303 LINC00307 LINC00308 LINC00309 LINC00310 LINC00314 LINC00326 LINC00327 LINC00332
LINC00333 LINC00339 LINC00343 LINC00347 LINC00353 LINC00359 LINC00379 LINC00381 LINC00398 LINC00423 LINC00424 LINC00426 LINC00443 LINC00446 LINC00457 LINC00462 LINC00466 LINC00467 LINC00469 LINC00470 LINC00471 LINC00472 LINC00473 LINC00477 LINC00479
LINC00485 LINC00486 LINC00488 LINC00502 LINC00507 LINC00518 LINC00520 LINC00523 LINC00534 LINC00536 LINC00547 LINC00548 LINC00558 LINC00570 LINC00574 LINC00575 LINC00583 LINC00592 LINC00593 LINC00595 LINC00597 LINC00598 LINC00602 LINC00607 LINC00609
LINC00615 LINC00616 LINC00619 LINC00620 LINC00624 LINC00626 LINC00628 LINC00629 LINC00632 LINC00635 LINC00636 LINC00640 LINC00642 LINC00656 LINC00658 LINC00667 LINC00668 LINC00670 LINC00671 LINC00674 LINC00678 LINC00681 LINC00692 LINC00696 LINC00698
LINC00700 LINC00701 LINC00705 LINC00707 LINC00710 LINC00837 LINC00838 LINC00841 LINC00853 LINC00856 LINC00861 LINC00870 LINC00871 LINC00880 LINC00881 LINC00885 LINC00886 LINC00887 LINC00892 LINC00895 LINC00896 LINC00898 LINC00900 LINC00904 LINC00907
LINC00908 LINC00911 LINC00917 LINC00919 LINC00920 LINC00922 LINC00923 LINC00924 LINC00926 LINC00928 LINC00929 LINC00938 LINC00942 LINC00951 LINC00954 LINC01148 LINC01546 LINC01547 LINC01548 LINC01549 LINC01550 LINC01551 LINC01554 LINC01555 LINC01559
LINC01565 LINC01588 LINC01618 LINC01630 LINC01699 LINC01816 LINC02078 LINC02089 LINC02210 LINC02381 LINC02393 LINC02603 LINC02694 LINC02716 LINC02872 LINC02873 LINC02875 LINC02880 LINC02898 LINC02903 LINC02906 LINC02907 LINC02908 LINC02911 LINC02913
LINC02914 LINC02915 LINC03041 LINC03122 LINGO2 LINS1 LIPA LIPC LIPE LIPE-AS1 LIPF LIPG LIPI LIPK LIPM LIPN LIPT1 LIPT2 LITAF LIX1 LIX1L LLGL2 LLPH LMAN1 LMAN2L
LMBR1 LMBR1L LMBRD1 LMBRD2 LMCD1 LMF1 LMNA LMNB1 LMO1 LMO2 LMO3 LMO4 LMO7 LMOD1 LMOD2 LMOD3 LMTK2 LNPEP LNX1 LNX1-AS1 LNX1-AS2 LNX2 LOC100049716 LOC100128164 LOC100128176
LOC100128361 LOC100128531 LOC100128568 LOC100128682 LOC100128770 LOC100128993 LOC100129046 LOC100129083 LOC100129138 LOC100129148 LOC100129345 LOC100129361 LOC100129518 LOC100129520 LOC100129534 LOC100129617 LOC100129620 LOC100129924 LOC100130075 LOC100130357 LOC100130452 LOC100130476 LOC100130691 LOC100130705 LOC100130744
LOC100130880 LOC100130950 LOC100130987 LOC100131047 LOC100131347 LOC100131626 LOC100131635 LOC100131691 LOC100132078 LOC100132146 LOC100132215 LOC100132891 LOC100133286 LOC100133315 LOC100134368 LOC100192426 LOC100240734 LOC100240735 LOC100268168 LOC100271832 LOC100286922 LOC100287632 LOC100287792 LOC100287944 LOC100288842
LOC100288911 LOC100289230 LOC100289361 LOC100289673 LOC100294145 LOC100294362 LOC100422737 LOC100499194 LOC100499484 LOC100499489 LOC100500773 LOC100505474 LOC100505478 LOC100505622 LOC100505666 LOC100505782 LOC100505795 LOC100505835 LOC100505918 LOC100505978 LOC100506071 LOC100506082 LOC100506100 LOC100506124 LOC100506136
LOC100506172 LOC100506178 LOC100506207 LOC100506274 LOC100506314 LOC100506321 LOC100506368 LOC100506393 LOC100506403 LOC100506472 LOC100506474 LOC100506497 LOC100506499 LOC100506713 LOC100506801 LOC100506804 LOC100506834 LOC100506895 LOC100507091 LOC100507140 LOC100507156 LOC100507205 LOC100507217 LOC100507250 LOC100507373
LOC100507377 LOC100507384 LOC100507389 LOC100507391 LOC100507424 LOC100507462 LOC100507472 LOC100507501 LOC100507537 LOC100507547 LOC100507557 LOC100507634 LOC100533997 LOC100630918 LOC100631378 LOC100652768 LOC100652770 LOC100652824 LOC100862671 LOC100996669 LOC101054525 LOC101059948 LOC101243545 LOC101448202 LOC101559451
LOC113230 LOC145783 LOC145837 LOC145845 LOC148413 LOC148696 LOC148709 LOC149950 LOC150776 LOC150935 LOC151475 LOC151484 LOC151760 LOC152225 LOC153910 LOC154761 LOC154872 LOC155060 LOC157273 LOC158435 LOC200726 LOC221122 LOC253044 LOC253573 LOC257396
LOC283038 LOC283214 LOC283299 LOC283692 LOC283710 LOC284009 LOC284080 LOC284294 LOC284632 LOC284788 LOC284865 LOC284912 LOC284933 LOC285000 LOC285626 LOC285627 LOC285762 LOC285768 LOC285847 LOC285889 LOC286083 LOC286114 LOC286190 LOC286370 LOC339166
LOC339298 LOC339529 LOC339862 LOC339874 LOC339975 LOC340017 LOC340074 LOC340113 LOC340357 LOC341056 LOC349160 LOC388282 LOC388553 LOC388942 LOC389247 LOC389765 LOC389895 LOC399715 LOC399815 LOC400548 LOC400558 LOC400620 LOC400654 LOC400655 LOC400684
LOC400794 LOC400927 LOC400940 LOC401177 LOC401296 LOC401320 LOC401557 LOC440028 LOC440040 LOC440173 LOC440434 LOC440600 LOC440700 LOC440934 LOC441178 LOC441204 LOC494150 LOC541472 LOC554174 LOC554206 LOC574538 LOC606724 LOC642366 LOC642846 LOC643355
LOC643387 LOC643441 LOC643542 LOC643623 LOC643711 LOC643770 LOC643923 LOC644145 LOC645434 LOC645949 LOC646626 LOC646719 LOC646736 LOC646743 LOC646862 LOC646903 LOC646938 LOC648691 LOC649133 LOC652276 LOC653160 LOC654841 LOC728024 LOC728040 LOC728392
LOC728637 LOC728730 LOC728743 LOC728989 LOC729506 LOC729911 LOC729950 LOC729970 LOC729987 LOC730101 LOC730102 LOC730159 LOC90784 LONP2 LONRF2 LONRF3 LORICRIN LOX LOXHD1 LOXL1 LOXL2 LOXL3 LOXL4 LPAR2 LPAR4
LPCAT1 LPCAT2 LPCAT3 LPCAT4 LPIN1 LPIN2 LPIN3 LPL LPO LPP LPP-AS2 LPXN LRATD1 LRBA LRCH1 LRCH3 LRCH4 LRCOL1 LRFN2 LRFN3 LRFN5 LRGUK LRIF1 LRIG2 LRMDA
LRP1 LRP10 LRP11 LRP12 LRP1B LRP2BP LRP3 LRP4-AS1 LRP6 LRP8 LRPPRC LRRC1 LRRC10 LRRC15 LRRC18 LRRC23 LRRC25 LRRC27 LRRC28 LRRC32 LRRC34 LRRC36 LRRC37A LRRC37A11P LRRC37A2
LRRC37A3 LRRC37A4P LRRC37A5P LRRC38 LRRC3B LRRC3C LRRC4 LRRC41 LRRC42 LRRC43 LRRC4C LRRC52 LRRC61 LRRC63 LRRC66 LRRC69 LRRC7 LRRC70 LRRC72 LRRC73 LRRC8B LRRC8C LRRC8C-DT LRRC8D LRRC9
LRRD1 LRRFIP1 LRRFIP2 LRRIQ1 LRRK1 LRRK2 LRRN1 LRRN2 LRRN3 LRRN4 LRRN4CL LRRTM1 LRRTM2 LRRTM4 LRSAM1 LRTM1 LRTM2 LRTOMT LRWD1 LSAMP LSG1 LSM10 LSM11 LSM12 LSM14A
LSM14B LSM2 LSM6 LSMEM1 LSMEM2 LSP1 LST1 LTA LTA4H LTAP1 LTB LTB4R LTBP1 LTBP2 LTBP3 LTBP4 LTBR LTC4S LTF LTN1 LTO1 LUC7L LUC7L2 LUM LURAP1L
LUZP1 LUZP2 LVRN LY6G5B LY6G5C LY6G6C LY6G6D LY6G6E LY6G6F LY6H LY75 LY86 LY86-AS1 LY9 LY96 LYAR LYG2 LYL1 LYLDT1 LYN LYNX1 LYPD2 LYPD3 LYPD6 LYPD6B
LYPD8 LYPLA1 LYPLA2 LYPLAL1 LYRM1 LYRM2 LYRM4 LYRM9 LYSMD1 LYSMD3 LYSMD4 LYST LYZL2 LYZL4 LYZL6 LZTR1 LZTS1 LZTS2 LZTS3 M1AP M6PR MAB21L3 MAB21L4 MACC1-AS1 MACF1
MACIR MACROD1 MACROD2 MACROD2-AS1 MACROH2A1 MACROH2A2 MAD1L1 MAD2L1BP MADD MAEA MAEL MAF MAF1 MAFK MAG MAGEA10 MAGEA4 MAGEA5P MAGEA9B MAGEB1 MAGEB10 MAGEB16 MAGEB17 MAGEB18 MAGEB2
MAGEB3 MAGEB5 MAGEB6 MAGEC3 MAGED1 MAGED2 MAGED4 MAGEE2 MAGEF1 MAGEH1 MAGEL2 MAGI1 MAGI1-AS1 MAGI2 MAGI2-AS2 MAGI2-AS3 MAGI3 MAGIX MAGOHB MAGT1 MAIP1 MAJIN MAK MAL MAL2
MALAT1 MALSU1 MALT1 MAMDC2 MAMDC4 MAML1 MAML2 MAMLD1 MAN1A1 MAN1A2 MAN1B1 MAN2A2 MAN2B1 MAN2C1 MANBA MANCR MANEAL MANSC1 MANSC4 MAOA MAOB MAP1A MAP1B MAP1LC3A MAP1LC3C
MAP2 MAP2K1 MAP2K3 MAP2K4 MAP2K5 MAP2K6 MAP2K7 MAP3K1 MAP3K11 MAP3K12 MAP3K13 MAP3K14 MAP3K14-AS1 MAP3K15 MAP3K19 MAP3K2 MAP3K20-AS1 MAP3K21 MAP3K3 MAP3K4 MAP3K5 MAP3K6 MAP3K7 MAP3K7CL MAP3K8
MAP3K9 MAP4 MAP4K1 MAP4K2 MAP4K3 MAP4K4 MAP6 MAP7 MAP7D1 MAP7D2 MAP7D3 MAPDA MAPK1 MAPK10 MAPK11 MAPK14 MAPK15 MAPK1IP1L MAPK3 MAPK4 MAPK8 MAPK8IP1 MAPK8IP2 MAPK8IP3 MAPKAP1
MAPKAPK2 MAPKAPK3 MAPKAPK5 MAPKBP1 MAPRE2 MAPRE3 MARCHF10 MARCHF11 MARCHF2 MARCHF3 MARCHF5 MARCHF6 MARCHF7 MARCHF9 MARCKS MARCKSL1 MARCO MARF1 MARK1 MARK2 MARK2P9 MARK3 MARK4 MARS1 MARVELD1
MARVELD2 MASP2 MAST1 MAST2 MAST3 MAST4 MASTL MAT1A MAT2B MATCAP2 MATN2 MATN3 MATN4 MATR3 MAU2 MAVS MAX MB MB21D2 MBD1 MBD2 MBD4 MBD5 MBD6 MBIP
MBL1P MBLAC1 MBNL1 MBNL1-AS1 MBNL2 MBOAT1 MBOAT2 MBOAT7 MBP MBTD1 MBTPS1 MBTPS2 MC2R MC3R MC5R MCAM MCAT MCC MCCC1 MCCC2 MCEE MCF2 MCF2L MCF2L-AS1 MCF2L2
MCHR2 MCM2 MCM3AP-AS1 MCM5 MCM8 MCM9 MCMBP MCMDC2 MCOLN2 MCOLN3 MCRS1 MCTP1 MCTP2 MCTS1 MCU MCUB MCUR1 MDC1 MDFI MDFIC MDGA1 MDGA2 MDH1 MDH1B MDH2
MDM4 MDN1 MDS2 ME3 MEA1 MECOM MECR MED12 MED12L MED13 MED13L MED14 MED15 MED19 MED21 MED22 MED23 MED24 MED25 MED26 MED27 MED28 MED29 MED31 MED6
MED8 MEDAG MEF2A MEF2C MEG3 MEG8 MEG9 MEGF10 MEGF11 MEGF8 MEI1 MEIG1 MEIOC MEIS1 MEIS1-AS3 MEIS2 MEIS3 MELK MELTF MEMO1 MEOX1 MEOX2 MEP1A MEP1B MEPCE
MEPE MERTK MESD MESP1 MESP2 MEST MESTIT1 MET METAP1 METAP1D METAP2 METRN METRNL METTL1 METTL13 METTL15 METTL16 METTL17 METTL21A METTL21C METTL21EP METTL22 METTL24 METTL25 METTL2A
METTL2B METTL3 METTL5 METTL6 METTL8 METTL9 MEX3A MEX3B MFAP3 MFAP3L MFAP4 MFF MFGE8 MFHAS1 MFN1 MFNG MFRP MFSD1 MFSD12 MFSD2A MFSD2B MFSD6 MFSD6L MGA MGAM
MGAT1 MGAT3 MGAT4A MGAT4C MGAT5 MGAT5B MGC15885 MGC16142 MGC16275 MGC20647 MGC39545 MGC45800 MGLL MGME1 MGST1 MGST2 MGST3 MIA-RAB4B MIA2 MIA3 MIAT MIB1 MIB2 MICAL1 MICAL2
MICAL3 MICALL1 MICOS10 MICOS10-NBL1 MICOS10P1 MICOS13 MICU3 MID1 MID1IP1 MID2 MIDEAS MIDN MIEN1 MIER1 MIF MIF4GD MIG7 MIGA1 MIGA2 MIIP MILR1 MIMS1 MIMS2 MIMT1 MINAR1
MINAR2 MINDY2 MINDY3 MINDY4 MINK1 MIOS MIOX MIPEP MIR1-1 MIR1-1HG MIR1-2 MIR100 MIR100HG MIR101-1 MIR103A1 MIR103B2 MIR105-2 MIR106A MIR107 MIR1179 MIR1180 MIR1181 MIR1182 MIR1184-3 MIR1200
MIR1203 MIR1204 MIR1205 MIR1207 MIR1208 MIR122 MIR1226 MIR1228 MIR1231 MIR1236 MIR1237 MIR124-1 MIR124-1HG MIR124-2 MIR1243 MIR1244-1 MIR1244-2 MIR1246 MIR1249 MIR1250 MIR1251 MIR1252 MIR1253 MIR1256 MIR1258
MIR125B1 MIR125B2 MIR1260A MIR1260B MIR1262 MIR1265 MIR1266 MIR1272 MIR1278 MIR128-2 MIR1284 MIR1287 MIR1288 MIR1289-2 MIR129-1 MIR129-2 MIR1295B MIR1296 MIR1297 MIR1298 MIR1301 MIR1305 MIR1307 MIR130A MIR130B
MIR132 MIR1322 MIR133A1 MIR1343 MIR135A2 MIR135B MIR136 MIR137 MIR137HG MIR138-1 MIR138-2 MIR139 MIR140 MIR142 MIR1468 MIR146A MIR146B MIR1470 MIR1471 MIR147A MIR147B MIR148A MIR148B MIR150 MIR152
MIR153-2 MIR1537 MIR1539 MIR154 MIR155 MIR181A1 MIR181A1HG MIR181A2 MIR181A2HG MIR181C MIR181D MIR182 MIR184 MIR185 MIR186 MIR187 MIR1908 MIR190A MIR190B MIR1911 MIR1915 MIR192 MIR193A MIR193B MIR194-1
MIR196A1 MIR196A2 MIR196B MIR197 MIR1976 MIR199A1 MIR200B MIR200C MIR204 MIR205 MIR2052 MIR2053 MIR2054 MIR205HG MIR206 MIR208A MIR208B MIR21 MIR210HG MIR211 MIR2114 MIR2116 MIR2117 MIR212 MIR215
MIR216A MIR218-1 MIR218-2 MIR22 MIR221 MIR222 MIR223 MIR2276 MIR2277 MIR2278 MIR22HG MIR2355 MIR2392 MIR23AHG MIR23B MIR23C MIR2467 MIR25 MIR2681 MIR26A1 MIR26A2 MIR26B MIR2909 MIR299 MIR29A
MIR29B1 MIR29C MIR300 MIR302B MIR302F MIR3074 MIR30A MIR30B MIR30C1 MIR30C2 MIR30D MIR30E MIR31 MIR3115 MIR3117 MIR3119-1 MIR3119-2 MIR3120 MIR3122 MIR3123 MIR3125 MIR3126 MIR3128 MIR3129 MIR3130-1
MIR3130-2 MIR3131 MIR3136 MIR3138 MIR3140 MIR3141 MIR3142 MIR3146 MIR3150A MIR3150B MIR3151 MIR3152 MIR3155A MIR3155B MIR3156-2 MIR3158-1 MIR3158-2 MIR3160-1 MIR3162 MIR3165 MIR3167 MIR3170 MIR3173 MIR3177 MIR3179-2
MIR3179-3 MIR3182 MIR3183 MIR3187 MIR3188 MIR3192 MIR3193 MIR3194 MIR3197 MIR32 MIR3200 MIR320B1 MIR320C1 MIR320C2 MIR323B MIR324 MIR326 MIR329-2 MIR330 MIR331 MIR335 MIR337 MIR33A MIR33B MIR345
MIR346 MIR34A MIR34B MIR3529 MIR3591 MIR3605 MIR3606 MIR3612 MIR3613 MIR3619 MIR3620 MIR3621 MIR3622A MIR363 MIR3646 MIR3649 MIR3650 MIR3652 MIR3659 MIR365A MIR365B MIR3660 MIR3661 MIR3663 MIR3664
MIR3666 MIR3668 MIR3679 MIR3684 MIR3685 MIR3688-1 MIR3691 MIR3692 MIR375 MIR376C MIR377 MIR378C MIR378D2 MIR378E MIR378F MIR379 MIR380 MIR381 MIR383 MIR384 MIR3907 MIR3908 MIR3909 MIR3911 MIR3912
MIR3913-1 MIR3914-2 MIR3917 MIR3919 MIR3921 MIR3922 MIR3925 MIR3926-1 MIR3926-2 MIR3935 MIR3936 MIR3936HG MIR3938 MIR3940 MIR3941 MIR3942 MIR3945 MIR3960 MIR3973 MIR3974 MIR3975 MIR3976 MIR3977 MIR3978 MIR409
MIR424 MIR425 MIR4252 MIR4256 MIR4257 MIR4260 MIR4261 MIR4262 MIR4264 MIR4265 MIR4266 MIR4268 MIR4269 MIR4270 MIR4272 MIR4274 MIR4276 MIR4277 MIR4278 MIR4279 MIR4280 MIR4281 MIR4282 MIR4284 MIR4285
MIR4287 MIR4288 MIR4289 MIR429 MIR4290 MIR4291 MIR4294 MIR4295 MIR4296 MIR4297 MIR4301 MIR4302 MIR4303 MIR4304 MIR4306 MIR4307 MIR4310 MIR4311 MIR4312 MIR4314 MIR4315-1 MIR4316 MIR4317 MIR4318 MIR4319
MIR4320 MIR4322 MIR4323 MIR4327 MIR4329 MIR4330 MIR4420 MIR4423 MIR4429 MIR4435-1 MIR4436B1 MIR4440 MIR4443 MIR4444-1 MIR4446 MIR4451 MIR4460 MIR4461 MIR4464 MIR4465 MIR4467 MIR4469 MIR4470 MIR4471 MIR4472-2
MIR4473 MIR4475 MIR4476 MIR4480 MIR4483 MIR4486 MIR4488 MIR4492 MIR4497 MIR4498 MIR449A MIR4503 MIR4505 MIR4508 MIR450B MIR4513 MIR4515 MIR4518 MIR451A MIR451B MIR452 MIR4523 MIR4524B MIR4529 MIR4530
MIR4534 MIR4536-1 MIR4540 MIR455 MIR4632 MIR4633 MIR4636 MIR4637 MIR4639 MIR4640 MIR4641 MIR4642 MIR4643 MIR4644 MIR4645 MIR4646 MIR4650-2 MIR4652 MIR4653 MIR4654 MIR4655 MIR4656 MIR4658 MIR4660 MIR4661
MIR4663 MIR4664 MIR4665 MIR4668 MIR4671 MIR4672 MIR4674 MIR4676 MIR4677 MIR4678 MIR4680 MIR4681 MIR4684 MIR4685 MIR4686 MIR4687 MIR4688 MIR4692 MIR4693 MIR4694 MIR4695 MIR4696 MIR4699 MIR4701 MIR4705
MIR4706 MIR4707 MIR4708 MIR4709 MIR4711 MIR4712 MIR4713 MIR4714 MIR4715 MIR4716 MIR4717 MIR4718 MIR4719 MIR4721 MIR4722 MIR4725 MIR4728 MIR4729 MIR4731 MIR4733 MIR4735 MIR4736 MIR4738 MIR4739 MIR4740
MIR4742 MIR4743 MIR4744 MIR4746 MIR4747 MIR4748 MIR4749 MIR4751 MIR4756 MIR4757 MIR4759 MIR4761 MIR4762 MIR4764 MIR4766 MIR4768 MIR4769 MIR4770 MIR4774 MIR4776-1 MIR4776-2 MIR4778 MIR4781 MIR4782 MIR4785
MIR4787 MIR4789 MIR4790 MIR4791 MIR4792 MIR4793 MIR4794 MIR4796 MIR4798 MIR4799 MIR4800 MIR4801 MIR4803 MIR485 MIR487A MIR488 MIR489 MIR490 MIR491 MIR493 MIR495 MIR497 MIR497HG MIR499A MIR5000
MIR5002 MIR5003 MIR5004 MIR5006 MIR500A MIR500B MIR501 MIR5010 MIR5011 MIR502 MIR503HG MIR504 MIR5047 MIR505 MIR508 MIR5089 MIR5092 MIR5094 MIR5095 MIR510 MIR514A2 MIR514B MIR5187 MIR5188 MIR5190
MIR5191 MIR5193 MIR5194 MIR5196 MIR5197 MIR539 MIR542 MIR543 MIR545 MIR548A1 MIR548A2 MIR548A3 MIR548AA2 MIR548AC MIR548AD MIR548AI MIR548AJ2 MIR548AP MIR548AQ MIR548AR MIR548AS MIR548AU MIR548AV MIR548AX MIR548B
MIR548C MIR548D2 MIR548F2 MIR548F3 MIR548H2 MIR548H3 MIR548H4 MIR548I4 MIR548K MIR548N MIR548O2 MIR548Q MIR548Z MIR550A1 MIR550B1 MIR551A MIR551B MIR553 MIR554 MIR556 MIR557 MIR5579 MIR558 MIR5580 MIR5581
MIR5582 MIR5584 MIR5586 MIR559 MIR563 MIR567 MIR568 MIR5680 MIR5685 MIR5687 MIR5688 MIR5689 MIR569 MIR5692C2 MIR5693 MIR5694 MIR5695 MIR5699 MIR5700 MIR5703 MIR5705 MIR5707 MIR5708 MIR572 MIR573
MIR574 MIR575 MIR581 MIR583 MIR585 MIR590 MIR591 MIR592 MIR593 MIR598 MIR600HG MIR603 MIR604 MIR605 MIR609 MIR614 MIR617 MIR620 MIR621 MIR623 MIR627 MIR629 MIR630 MIR631 MIR635
MIR637 MIR638 MIR641 MIR646HG MIR647 MIR648 MIR651 MIR653 MIR655 MIR656 MIR657 MIR659 MIR661 MIR662 MIR670 MIR671 MIR676 MIR7-3 MIR7-3HG MIR708 MIR711 MIR744 MIR759 MIR760 MIR761
MIR762 MIR764 MIR765 MIR769 MIR770 MIR802 MIR873 MIR874 MIR876 MIR889 MIR890 MIR892B MIR9-1 MIR9-1HG MIR9-2 MIR9-2HG MIR9-3 MIR920 MIR921 MIR92B MIR934 MIR936 MIR938 MIR942 MIR944
MIR98 MIR99A MIRLET7BHG MIRLET7C MIRLET7D MIRLET7F1 MIRLET7F2 MIRLET7G MIS12 MIS18BP1 MISO1 MISP MITD1 MITF MIX23 MIXL1 MKI67 MKKS MKLN1 MKNK1 MKNK1-AS1 MKRN2 MKRN3 MKS1 MKX
MLANA MLH1 MLH3 MLIP MLKL MLLT10 MLLT11 MLLT3 MLLT6 MLN MLPH MLST8 MLX MLXIP MLXIPL MLYCD MMAA MMAB MMACHC MMADHC MMD MMD2 MME MMP1 MMP12
MMP14 MMP15 MMP16 MMP2 MMP20 MMP21 MMP23A MMP23B MMP24 MMP26 MMP27 MMP28 MMP3 MMP7 MMP8 MMP9 MMS19 MMS22L MN1 MNAT1 MND1 MNDA MNS1 MNX1 MOB1A
